# Metastatic Malignant Neoplasm to the Leptomeninges

Organism: Homo sapiens
Source: Enrichr library DisGeNET
Set type: genes associated with a disease
Resource: https://www.disgenet.org

Genes (9):
C3 CDR3 CEACAM5 CSF2 EGFR ERBB2 LAMC2 PVR SLC3A2
